Lymphedema
Homo sapiens, Human Phenotype Ontology gene annotations

Localized fluid retention and tissue swelling caused by a compromised lymphatic system.

Identifier: HP:0001004
Synonyms: Lymphatic obstruction; Lymphoedema; Onset of lymphedema around puberty; Swelling caused by excess lymph fluid under skin
Parent terms: is a Edema
Child terms with annotated genes: Predominantly lower limb lymphedema (7)

Genes with this phenotype in their diseases (75):
- ABCC9 (ATP binding cassette subfamily C member 9): hypertrichotic osteochondrodysplasia Cantu type (OMIM:239850)
- ACVR1 (activin A receptor type 1): Fibrodysplasia ossificans progressiva (ORPHA:337, occasional)
- ADAMTS3 (ADAM metallopeptidase with thrombospondin type 1 motif 3): Hennekam syndrome (ORPHA:2136, very frequent); hennekam lymphangiectasia-lymphedema syndrome 3 (OMIM:618154, 2/2)
- AKT1 (AKT serine/threonine kinase 1): Proteus syndrome (ORPHA:744, frequent)
- ANGPT2 (angiopoietin 2): lymphatic malformation 10 (OMIM:619369, 7/7)
- ANTXR2 (ANTXR cell adhesion molecule 2): Infantile systemic hyalinosis (ORPHA:2176, very frequent)
- BCL2 (BCL2 apoptosis regulator): Follicular lymphoma (ORPHA:545, occasional)
- BCL6 (BCL6 transcription repressor): Follicular lymphoma (ORPHA:545, occasional)
- BRAF (B-Raf proto-oncogene, serine/threonine kinase): Cardiofaciocutaneous syndrome (ORPHA:1340, occasional); Noonan syndrome (ORPHA:648, occasional); Noonan syndrome 1 (OMIM:163950)
- CBL (Cbl proto-oncogene): Noonan syndrome (ORPHA:648, occasional); CBL-related disorder (OMIM:613563, occasional)
- CCBE1 (collagen and calcium binding EGF domains 1): Hennekam syndrome (ORPHA:2136, very frequent); Hennekam lymphangiectasia-lymphedema syndrome 1 (OMIM:235510, 7/7)
- CDC42 (cell division cycle 42): Takenouchi-Kosaki syndrome (OMIM:616737, 2/2); Takenouchi-Kosaki syndrome (ORPHA:487796, occasional)
- CDK5 (cyclin dependent kinase 5): lissencephaly 7 with cerebellar hypoplasia (OMIM:616342, 10/10)
- CELSR1 (cadherin EGF LAG seven-pass G-type receptor 1): yellow nail syndrome (OMIM:153300)
- CTNNB1 (catenin beta 1): Familial exudative vitreoretinopathy (ORPHA:891, occasional)
- DCHS1 (dachsous cadherin-related 1): Cerebrofacioarticular syndrome (ORPHA:314679, occasional)
- EPHB4 (EPH receptor B4): lymphatic malformation 7 (OMIM:617300, 11/11); Meige disease (ORPHA:90186, very frequent)
- ERG (ETS transcription factor ERG): lymphatic malformation 14 (OMIM:620602)
- FAT4 (FAT atypical cadherin 4): Hennekam lymphangiectasia-lymphedema syndrome 2 (OMIM:616006); Hennekam syndrome (ORPHA:2136, very frequent); Cerebrofacioarticular syndrome (ORPHA:314679, occasional)
- FLT4 (fms related receptor tyrosine kinase 4): Milroy disease (ORPHA:79452, very frequent)
- FOXC2 (forkhead box C2): lymphedema-distichiasis syndrome (OMIM:153400)
- FZD4 (frizzled class receptor 4): Familial exudative vitreoretinopathy (ORPHA:891, occasional)
- GATA2 (GATA binding protein 2): deafness-lymphedema-leukemia syndrome (OMIM:614038, 13/14); GATA2 deficiency spectrum (ORPHA:228423, very frequent)
- GJC2 (gap junction protein gamma 2): lymphatic malformation 3 (OMIM:613480)
- GLA (galactosidase alpha): Fabry disease (ORPHA:324, occasional); Fabry disease (OMIM:301500)
- GNA14 (G protein subunit alpha 14): Kaposiform hemangioendothelioma (ORPHA:2122, frequent)
- GUSB (glucuronidase beta): Mucopolysaccharidosis type 7 (ORPHA:584, very frequent)
- HLA-DRB1 (major histocompatibility complex, class II, DR beta 1): Follicular lymphoma (ORPHA:545, occasional)
- HRAS (HRas proto-oncogene, GTPase): Phakomatosis pigmentokeratotica (ORPHA:2874, very rare)
- IGH (immunoglobulin heavy locus): Follicular lymphoma (ORPHA:545, occasional)
- IKBKG (inhibitor of nuclear factor kappa B kinase regulatory subunit gamma): ectodermal dysplasia and immunodeficiency 1 (OMIM:300291, 1/1)
- INPPL1 (inositol polyphosphate phosphatase like 1): Schneckenbecken dysplasia (ORPHA:3144, very frequent)
- KDM6B (lysine demethylase 6B): neurodevelopmental disorder with coarse facies and mild distal skeletal abnormalities (OMIM:618505, 1/1)
- KIF11 (kinesin family member 11): Microcephaly-chorioretinopathy-lymphedema syndrome (ORPHA:2526, very frequent); microcephaly with or without chorioretinopathy, lymphedema, or impaired intellectual development (OMIM:152950, 14/27)
- KIF7 (kinesin family member 7): Macrocephaly with Multiple Epiphyseal Dysplasia and Distinctive Facies (OMIM:607131, 2/5)
- KRAS (KRas proto-oncogene, GTPase): Cardiofaciocutaneous syndrome (ORPHA:1340, occasional); Noonan syndrome (ORPHA:648, occasional); oculoectodermal syndrome (OMIM:600268)
- LBR (lamin B receptor): Greenberg dysplasia (ORPHA:1426, very frequent)
- LRP5 (LDL receptor related protein 5): Familial exudative vitreoretinopathy (ORPHA:891, occasional)
- LZTR1 (leucine zipper like post translational regulator 1): Noonan syndrome (ORPHA:648, occasional)
- MAP2K1 (mitogen-activated protein kinase kinase 1): Cardiofaciocutaneous syndrome (ORPHA:1340, occasional); Noonan syndrome 1 (OMIM:163950)
- MAP2K2 (mitogen-activated protein kinase kinase 2): Cardiofaciocutaneous syndrome (ORPHA:1340, occasional)
- MAPK1 (mitogen-activated protein kinase 1): Noonan syndrome 13 (OMIM:619087, 1/7)
- MDFIC (MyoD family inhibitor domain containing): lymphatic malformation 12 (OMIM:620014, 7/7)
- MRAS (muscle RAS oncogene homolog): Noonan syndrome (ORPHA:648, occasional)
- NAA10 (N-alpha-acetyltransferase 10, NatA catalytic subunit): Ogden syndrome (OMIM:300855, 1/8)
- NAGA (alpha-N-acetylgalactosaminidase): Alpha-N-acetylgalactosaminidase deficiency type 2 (ORPHA:79280, frequent); alpha-N-acetylgalactosaminidase deficiency type 2 (OMIM:609242); Alpha-N-acetylgalactosaminidase deficiency type 1 (ORPHA:79279, occasional)
- NDP (norrin cystine knot growth factor NDP): Familial exudative vitreoretinopathy (ORPHA:891, occasional)
- NLRP3 (NLR family pyrin domain containing 3): CINCA syndrome (OMIM:607115, 1/3)
- NRAS (NRAS proto-oncogene, GTPase): Noonan syndrome (ORPHA:648, occasional)
- PIEZO1 (piezo type mechanosensitive ion channel component 1 (Er blood group)): lymphatic malformation 6 (OMIM:616843)
- PIK3CA (phosphatidylinositol-4,5-bisphosphate 3-kinase catalytic subunit alpha): CLAPO Syndrome (OMIM:613089); CLAPO syndrome (ORPHA:168984, frequent)
- PMM2 (phosphomannomutase 2): PMM2-CDG (ORPHA:79318, very rare)
- PTEN (phosphatase and tensin homolog): Bannayan-Riley-Ruvalcaba syndrome (ORPHA:109, occasional)
- PTPN11 (protein tyrosine phosphatase non-receptor type 11): Noonan syndrome (ORPHA:648, occasional); Noonan syndrome 1 (OMIM:163950)
- PTPN14 (protein tyrosine phosphatase non-receptor type 14): lymphedema-posterior choanal atresia syndrome (OMIM:613611, 5/7)
- RAF1 (Raf-1 proto-oncogene, serine/threonine kinase): Noonan syndrome (ORPHA:648, occasional)
- RASA2 (RAS p21 protein activator 2): Noonan syndrome (ORPHA:648, occasional)
- RELN (reelin): Norman-Roberts syndrome (OMIM:257320)
- RIT1 (Ras like without CAAX 1): Noonan syndrome (ORPHA:648, occasional)
- RRAS (RAS related): Noonan syndrome (ORPHA:648, occasional)
- RRAS2 (RAS related 2): Noonan syndrome (ORPHA:648, occasional)
- SHANK3 (SH3 and multiple ankyrin repeat domains 3): Phelan-McDermid syndrome (OMIM:606232, 8/23)
- SLC35D1 (solute carrier family 35 member D1): Schneckenbecken dysplasia (ORPHA:3144, very frequent)
- SOS1 (SOS Ras/Rac guanine nucleotide exchange factor 1): Noonan syndrome (ORPHA:648, occasional)
- SOS2 (SOS Ras/Rho guanine nucleotide exchange factor 2): Noonan syndrome (ORPHA:648, occasional)
- SOX18 (SRY-box transcription factor 18): hypotrichosis-lymphedema-telangiectasia-renal defect syndrome (OMIM:137940, 5/5)
- SPG11 (SPG11 vesicle trafficking associated, spatacsin): Autosomal recessive spastic paraplegia type 11 (ORPHA:2822, occasional)
- SPRED2 (sprouty related EVH1 domain containing 2): Noonan syndrome (ORPHA:648, occasional)
- TIE1 (tyrosine kinase with immunoglobulin like and EGF like domains 1): lymphatic malformation 11 (OMIM:619401, 2/4)
- TSC1 (TSC complex subunit 1): Lymphangioleiomyomatosis (ORPHA:538, occasional)
- TSC2 (TSC complex subunit 2): Lymphangioleiomyomatosis (ORPHA:538, occasional)
- TSPAN12 (tetraspanin 12): Familial exudative vitreoretinopathy (ORPHA:891, occasional)
- VEGFC (vascular endothelial growth factor C): lymphatic malformation 4 (OMIM:615907, 7/7)
- XYLT2 (xylosyltransferase 2): spondylo-ocular syndrome (OMIM:605822, 1/2)
- ZNF408 (zinc finger protein 408): Familial exudative vitreoretinopathy (ORPHA:891, occasional)

Genes in whose patients this phenotype was looked for and not seen (1):
- THSD1 (thrombospondin type 1 domain containing 1): lymphatic malformation 13 (OMIM:620244, 0/5)

Further genes annotated to more specific terms (1):
- DNMT1 (DNA methyltransferase 1)
